# ABC-type transporter activity

Organism: Sus scrofa
Source: Gene Ontology annotations
Aspect: molecular function
Evidence codes: IBA biological aspect of ancestor; IEA electronic annotation

Primary active transporter characterized by two nucleotide-binding domains and two transmembrane domains. Uses the energy generated from ATP hydrolysis to drive the transport of a substance across a membrane.

Genes annotated directly: enables, IEA; IBA (14):
- ABCC6 (ATP binding cassette subfamily C member 6)
- CFTR (CF transmembrane conductance regulator)
- ABCC12 (ATP binding cassette subfamily C member 12)
- ABCC9 (ATP binding cassette subfamily C member 9)
- LOC100518860
- LOC100738425 (ATP-binding cassette sub-family C member 4)
- LOC106505329
- LOC100153359 (ATP-binding cassette sub-family C member 4-like)
- LOC110255845
- ABCC8 (ATP binding cassette subfamily C member 8)
- LOC100152536 (ATP binding cassette subfamily C member 4 (PEL blood group))
- ABCC5 (ATP binding cassette subfamily C member 5)
- LOC100517850 (ATP-binding cassette sub-family C member 4-like)
- ABCC11 (ATP binding cassette subfamily C member 11)

Genes annotated directly: enables, IEA (42):
A0A287AE00 A0A8W4FFV6 A0A900QS94 ABCA1 ABCA12 ABCA13 ABCA14 ABCA16 ABCA2 ABCA3 ABCA4 ABCA5 ABCA6 ABCA7 ABCA8 ABCA9 ABCB1 ABCB10 ABCB11 ABCB5 ABCB6 ABCB7 ABCB8 ABCB9 ABCC1
ABCC10 ABCC13 ABCC2 ABCC3 ABCD1 ABCD2 ABCD3 ABCD4 ABCG1 ABCG2A ABCG4 ABCG5 ABCG8 I3LV60 LOC102167784 TAP1 TAP2

Further genes annotated to more specific terms (5):
- ATP13A2 (ATPase cation transporting 13A2)
- ATP13A3 (ATPase 13A3)
- LMBRD1 (LMBR1 domain containing 1)
- RALBP1 (ralA binding protein 1)
- SLC36A1 (solute carrier family 36 member 1)

Identifier: GO:0140359
Synonyms: ABC transporter; ABC-type efflux permease activity; ABC-type efflux porter activity; ABC-type transmembrane transporter activity; ABC-type uptake permease activity; ATP binding cassette transporter
Parent terms: is a ATPase-coupled transmembrane transporter activity
Child terms with annotated genes: ABC-type xenobiotic transporter activity (18); ABC-type polyamine transporter activity (2); ABC-type vitamin B12 transporter activity (2); ABC-type oligopeptide transporter activity (2); ABC-type glutathione S-conjugate transporter activity (13); ABC-type bile acid transporter activity (2); ABC-type heme transporter activity (1); ABC-type peptide transporter activity (3); ABC-type fatty-acyl-CoA transporter activity (1); ABC-type sterol transporter activity (2); ABC-type alkanesulfonate transporter transporter activity (1); ABC-type iron-sulfur cluster transporter activity (1)
